# embryonic/larval tracheal lateral trunk

Organism: Drosophila melanogaster
Source: FlyBase phenotype annotations (phenotypic class, or the anatomical structure affected)

Laterally located, embryonic/larval trachea that, like the dorsal trunk, runs the length of the larva from T1 to A8. It is much thinner than the dorsal trunk and follows a jagged path from segment to segment. There are two per larva, left and right.

Genes whose perturbation gives this phenotype (17):
- apn (apnoia): apn<43> (second instar larval stage) PMID:30892787
- arm (armadillo): arm<8> PMID:8598294; arm<2> PMID:11003840; arm<4> PMID:8598294
- ed (echinoid): ed<unspecified> (germline clone, rescuable maternal effect) PMID:20730906; ed<F72> (germline clone, rescuable maternal effect) PMID:20730906
- exp (expansion): exp<135> PMID:24973580; exp<11> PMID:24973580
- flash-flood (flash flood): flash-flood<AP67> PMID:21750678
- gammaCOP (Coat Protein (coatomer) gamma): γCOP<10> PMID:18802472
- N (Notch): N<l1N-ts1> PMID:10498681
- put (punt): put<135> PMID:9409686
- pyd (polychaetoid): pyd<AZ63> PMID:21750678; pyd<PA14> PMID:21750678
- rib (ribbon): rib<1> PMID:11532922
- salm (spalt major): salm<unspecified> (ectopic) PMID:12376110
- sfl (sulfateless): sfl<03844> PMID:10433902
- sgl (sugarless): sgl<08310> PMID:10433902
- tkv (thickveins): tkv<8> (embryonic stage) PMID:7720555; tkv<8> PMID:9409686
- ttk (tramtrack): ttk<D2-50> PMID:17881489
- wg (wingless): wg<l-17> PMID:11003840; wg<l-12> (heat sensitive) PMID:11003840; wg<l-12> (heat sensitive) PMID:11003842
- wun (wunen): wun<unspecified> PMID:22675212

Identifier: FBbt:00000233
Synonyms: d and e branch; intersegmental commissure; larval lateral trunk; lateral longitudinal trunk; LT
Parent terms: is a embryonic/larval tracheal section; is a primary tracheal branch
